Set: prss16
Organism: Homo sapiens
Source: Harmonizome dataset GeneRIF Biological Term Annotations
Set type: biological term
Association: gene-biological term associations from literature-supported statements describing functions of genes
Measurement: association by literature curation

Genes (7):
BTN3A2 COMT DRD2 H2BC11 PGBD1 PRSS16 ZNF804A
